hypomyelinating leukodystrophy 2
Homo sapiens, Rat Genome Database disease ontology annotations

A hypomyelinating leukodystrophy characterized by autosomal recessive inheritance of nystagmus, impaired motor development, ataxia, choreoathetotic movements, dysarthria, and progressive spasticity that has material basis in homozygous or compound heterozygous mutation in the GJC2 gene on chromosome 1q42.

Identifier: DOID:0060787
Synonyms: HLD2; Pelizaeus-Merzbacher-Like disease, 1; Pelizaeus-Merzbacher-like disease due to GJC2 mutation; PMLD1
Parent terms: is a autosomal recessive disease; is a hypomyelinating leukodystrophy
Evidence codes: EXP inferred from experiment; IAGP association of genotype and phenotype; ISO sequence orthology; ISS sequence or structural similarity

Genes annotated directly (2):
- GJC2 (gap junction protein gamma 2): EXP from CTD PMID:18571143; IAGP from ClinVar; IAGP from OMIM; 16 more
- GCDH (glutaryl-CoA dehydrogenase): IAGP from ClinVar PMID:10699052
